# PMC7116965-mmc3.xls-AB NR3C1-Symbol NR3C1

Organism: Homo sapiens
Source: Enrichr library Rummagene transcription factors
Set type: gene sets mined from supplementary tables of open-access papers
Resource: https://rummagene.com/

Genes (57):
- CBLB (Cbl proto-oncogene B)
- FGF8 (fibroblast growth factor 8)
- ESR1 (estrogen receptor 1)
- NANS (N-acetylneuraminate synthase)
- VCL (vinculin)
- CACNB1 (calcium voltage-gated channel auxiliary subunit beta 1)
- EXTL2 (exostosin like glycosyltransferase 2)
- SMARCA2 (SWI/SNF related BAF chromatin remodeling complex subunit ATPase 2)
- NFATC4 (nuclear factor of activated T cells 4)
- NCOR2 (nuclear receptor corepressor 2)
- CDK2 (cyclin dependent kinase 2)
- CACNA1C (calcium voltage-gated channel subunit alpha1 C)
- MAP3K6 (mitogen-activated protein kinase kinase kinase 6)
- FGF13 (fibroblast growth factor 13)
- IL2 (interleukin 2)
- PLD1 (phospholipase D1)
- NDUFC1 (NADH:ubiquinone oxidoreductase subunit C1)
- ABCB11 (ATP binding cassette subfamily B member 11)
- CDKN1A (cyclin dependent kinase inhibitor 1A)
- DUSP6 (dual specificity phosphatase 6)
- IL6ST (interleukin 6 cytokine family signal transducer)
- SKP2 (S-phase kinase associated protein 2)
- DUSP2 (dual specificity phosphatase 2)
- DMD (dystrophin)
- MECOM (MDS1 and EVI1 complex locus)
- MID1 (midline 1)
- UTRN (utrophin)
- SPRY4 (sprouty RTK signaling antagonist 4)
- ATP5F1A (ATP synthase F1 subunit alpha)
- ENPP2 (ectonucleotide pyrophosphatase/phosphodiesterase 2)
- HES7 (hes family bHLH transcription factor 7)
- CTBP2 (C-terminal binding protein 2)
- CACNG2 (calcium voltage-gated channel auxiliary subunit gamma 2)
- ABCB4 (ATP binding cassette subfamily B member 4)
- MINK1 (misshapen like kinase 1)
- GRIA2 (glutamate ionotropic receptor AMPA type subunit 2)
- FZD4 (frizzled class receptor 4)
- NRIP1 (nuclear receptor interacting protein 1)
- FGF16 (fibroblast growth factor 16)
- MAX (MYC associated transcriptional regulator X)
- LAMA3 (laminin subunit alpha 3)
- ATM (ATM serine/threonine kinase)
- EZH2 (enhancer of zeste 2 polycomb repressive complex 2 subunit)
- BRAF (B-Raf proto-oncogene, serine/threonine kinase)
- SPTAN1 (spectrin alpha, non-erythrocytic 1)
- TLN1 (talin 1)
- MAP3K2 (mitogen-activated protein kinase kinase kinase 2)
- CACNA1H (calcium voltage-gated channel subunit alpha1 H)
- NDST1 (N-deacetylase and N-sulfotransferase 1)
- F11 (coagulation factor XI)
- PAK1 (p21 (RAC1) activated kinase 1)
- TGFBR1 (transforming growth factor beta receptor 1)
- ORC4 (origin recognition complex subunit 4)
- SLC27A3 (solute carrier family 27 member 3)
- PIK3R5 (phosphoinositide-3-kinase regulatory subunit 5)
- ARHGAP6 (Rho GTPase activating protein 6)
- TBL1XR1 (TBL1X/Y related 1)

Study: PMC7116965
